Organism: Homo sapiens
Source: miEAA, miRPathDB Reactome mature

microRNAs (3):
hsa-miR-3188, hsa-miR-3975, hsa-miR-646

microRNA set: WNT mediated activation of DVL
